# External Ophthalmoplegia

Organism: Homo sapiens
Source: Enrichr library DisGeNET
Set type: genes associated with a disease
Resource: https://www.disgenet.org

Genes (27):
POLG, MYH2, MT-TK, DNAH8, NPC1, SLC52A3, RYR1, MTM1, LYRM7, SALL4, MT-TL1, SLC25A4, MT-TE, TYMP, DNM2, SLC19A3, DTNA, SELENON, RRM2B, CHAT, MGME1, PLF, PRPF6, OPA1, MFF,
SCN4A, FRG1
